# Early Pregnancy

Organism: Homo sapiens
Source: Harmonizome dataset DisGeNET Gene-Phenotype Associations
Set type: phenotype
Association: gene-phenotype associations curated from genetic association studies
Measurement: genetic association by data aggregation from genome-wide association and other genetic association studies

Genes (262):
MTRR, GHRH, FKBP4, TGFB1, AHR, PIK3CG, HSD17B13, ABCB1, ANGPT1, CCL23, TLR4, KLF8, PXDN, CYP26A1, FOXO3, PCLAF, CYP1A1, MMP9, CCR6, STX2, KDM5B, CRP, LIN28B, PRSS56, FTO,
CSDC2, CREBRF, PIK3CA, MMP15, PGF, BCL6, SDC4, IFNGR2, FGF2, HTRA3, FCGR3B, CXCL6, PRKAR1A, GSTM1, CORIN, ETV4, CCL21, DSG2, IL24, WDR20, NAMPT, PAEP, ADGRG2, NDRG1, CALCRL,
IL33, AGTR1, VEGFA, PROM1, CD28, PCSK5, SLIT2, THBS1, ANXA1, LIF, TTN, NTRK2, CCL5, MT-CO2, ACAD8, HDAC2, CCNA2, SGK1, BMPR2, MMP7, CGA, PALD1, TNF, CMKLR1, PRKG2,
ADIPOR1, ILK, EGFR, DST, CGB8, NCAM1, DEK, CTSE, PIK3CD, PIGF, POMC, LGALS13, SLC2A1, GH1, ESR1, LY96, DOCK1, PPARG, ESR2, CHDH, DEDD, CERT1, MUC16, PDCD1, PGR,
CRH, BMPR1B, MMEL1, GNB3, SCAF1, IGF1, FGF9, CD274, F5, BCL2, PAPPA2, LGALS3, CFP, HSD17B7, MTR, OVGP1, HIF1A, PIK3IP1, CCL14, BDNF, RAMP1, USP7, PRKAR2A, CGB5, PRDX2,
TG, MMP10, ACKR3, PARVB, NCOA2, PROKR2, PDCD10, SERPINE1, PML, PRDX1, AQP4, BMPR1A, GADD45A, S100A9, FABP4, PAG1, DCN, EBP, MTHFD1L, PDCD4, OTC, ADIPOR2, CCR7, ERBB4, CYP19A1,
CCM2, AFP, MDC1, MDM2, ANGPT2, PROKR1, NR4A1, PRL, FGR, PTGS2, SPARCL1, LASP1, PLXNB1, OSM, ERVW-1, FXR1, FST, SELENOP, BRD2, NDRG4, TPPP3, CCL20, VDR, FAAH, FOXP3,
KISS1R, GJA1, MMP3, FGF7, HSD3B1, ERN1, CXCL12, RHD, NOS3, ANGPTL8, HAVCR2, ANXA5, CGB3, TDO2, TPO, HLA-F, CYP11A1, WNT5A, PECAM1, PTGIR, TIMP1, IFNG, IFNGR1, TP53, CCL4,
CCL2, CRISP3, CD86, FADS3, BMP2, HSD11B2, FGFR1, MYDGF, PTGIS, NAT1, EXOC2, AMH, LGALS9, S100A8, CD80, PIK3CB, IL25, MMP2, CCR5, DHFR, LEP, CSF3, CALR, IL2, LGALS14,
CXCR4, ARID1A, TXNIP, IFNA13, H3-4, KDR, CRTC1, PFKFB3, RARRES2, NME1, HSD11B1, DHRS11, IL1B, IFNA1, GSTT1, PROK1, IL4R, FGFR2, PALLD, IL4, SHBG, IL6, MMP13, VEGFD, DKK1,
COPS5, MTHFR, FUT4, PPARA, CTNNB1, ANO1, IL10, ADIPOQ, ODC1, BMI1, SERPINB5, FCGR3A

Link: https://www.disgenet.org/browser/0/1/0/C0747845
